# Dmrt transcription factors (DMRT)

Organism: Drosophila melanogaster
Source: FlyBase gene groups

Members (4):
- dmrt11E (doublesex-Mab related 11E)
- dmrt99B (doublesex-Mab related 99B)
- dmrt93B (doublesex-Mab related 93B)
- dsx (doublesex)

Identifier: FBgg0000731
Parent terms: subgroup of Zinc finger transcription factors (ZN-TF)
